# urea transmembrane transporter activity

Organism: Macaca mulatta
Source: Gene Ontology annotations
Aspect: molecular function
Evidence codes: IBA biological aspect of ancestor; IEA electronic annotation

Enables the transfer of urea from one side of a membrane to the other. Urea is the water soluble compound H2N-CO-NH2.

Genes annotated directly (2):
- SLC14A2 (solute carrier family 14 member 2): enables, IBA; IEA
- SLC14A1 (solute carrier family 14 member 1): enables, IEA; IBA

Genes annotated directly: enables, IBA (4):
- AQP7 (aquaporin 7)
- AQP10 (aquaporin 10)
- AQP3 (aquaporin 3)
- AQP9 (aquaporin 9)

Identifier: GO:0015204
Parent terms: is a transmembrane transporter activity
Child terms with annotated genes: urea channel activity (2)
